# Right ventricular cardiomyopathy (HP:0011663)

Organism: Homo sapiens
Source: Enrichr library Human Phenotype Ontology
Set type: genes associated with a phenotype
Resource: http://www.human-phenotype-ontology.org/

Genes (9):
DES, DSC2, DSG2, DSP, JUP, PKP2, RYR2, TGFB3, TMEM43
